Organism: Homo sapiens
Source: Gene Ontology annotations
Aspect: biological process
Evidence codes: ISS sequence or structural similarity

Genes annotated directly (1):
- SLAMF8 (SLAM family member 8): acts upstream of or within, ISS

GO term: negative regulation of dendritic cell chemotaxis
Any process that stops, prevents or reduces the frequency, rate or extent of dendritic cell chemotaxis.
Identifier: GO:2000509
Parent terms: is a negative regulation of leukocyte chemotaxis; is a negative regulation of mononuclear cell migration; is a regulation of dendritic cell chemotaxis
Regulates: negatively regulates dendritic cell chemotaxis
